# CTP synthase activity

Organism: Rattus norvegicus
Source: Gene Ontology annotations
Aspect: molecular function
Evidence codes: IBA biological aspect of ancestor; IEA electronic annotation; ISO sequence orthology; ISS sequence or structural similarity

Catalysis of the reaction: ATP + UTP + glutamine + H20= ADP + phosphate + CTP + glutamate.

Genes annotated directly (2):
- Ctps1 (CTP synthase 1): enables, IEA; IBA; ISO
- Ctps2 (CTP synthase 2): enables, IEA; ISS; IBA; ISO

Identifier: GO:0003883
Parent terms: is a ligase activity, forming carbon-nitrogen bonds
